Set: Adrenomyeloneuropathy
Species: Homo sapiens
Database: Enrichr library Rare Diseases GeneRIF ARCHS4 Predictions
Set type: genes associated with a disease
Resource: https://www.ncbi.nlm.nih.gov/gene/about-generif

Genes (200):
GASK1B C1QC AGAP3 TMEM63B NAGLU INSIG1 OGDH DNAJB2 NECTIN2 SCARB1 NPLOC4 ALDH2 SPHK1 GAK ACSL1 LDHD P4HB C4A CLPTM1 RAB7B RNF19B PPIF ZFYVE28 ACO1 MMP9
GM2A GAA PSAP EPN1 RXRA NACC2 SQSTM1 SIGLEC1 CYFIP1 AMPD3 WBP2 ILRUN APOE FNIP2 TOLLIP CLUH NPL RETSAT CTSD INF2 NUCB1 C2 ALDH1L1 EPB41L3 ICAM1
OGFR MGAT1 CCRL2 SLCO2B1 MAFG LHFPL2 SMG5 MINK1 SLC15A3 MGLL BCL2L2 ALDH4A1 SELENOP CLCN7 SEMA6B PI4K2A SLC66A2 DNAJC5 RGL1 KIAA0930 DAGLA KIF1C CDK18 ABCD1 CXCL16
MAOA CTSB CD163 VPS37C TPCN1 FTL SLC39A7 SIRPA PLEKHM2 ACP5 WDR81 OSGIN1 CTSZ MERTK CREG1 LAMP1 BOK CAPG TMBIM1 ARHGAP31 TREM2 RAB20 ALDH3A2 TAOK2 ABR
PLA2G7 TMEM127 PROS1 EPOP GJB1 LPL IL1RN H6PD SRXN1 CTSA SDF4 LSS AMDHD2 ANO6 EPHX1 ARHGEF10L ATRN C1orf115 SORT1 ADIPOR2 RP11-295K3.1 ACADVL LONRF3 TJP2 LILRB4
AKT1S1 PKD2L1 TBC1D9B LGMN SBNO2 GNS TNS3 FOXO4 ACP2 SRC GSN ZSWIM8 GSR MFN2 SLC4A2 CHMP4B POR PCYT2 PLAUR APOC1 MAN2B1 MAOB BSG USP12 C1QA
CERS2 SCARB2 NPC1 NINJ1 KCNJ5-AS1 MRAS USF2 PLD3 CCR5 GPR84 ITPK1 MMP19 AGPAT3 FLVCR2 SQOR PFKFB3 EMILIN2 CYP27A1 TMT1A HEXB VSIG4 GRINA TNIP1 PACSIN2 TM4SF19
TOM1 ASAH1 ARHGEF11 IGF2R HNMT ZFYVE26 ABHD2 GRN PLXNB2 ZC3H12A CEBPB ENTPD6 ACSS2 FCGRT PDXK GLUD1 CD68 HSD3B7 ABHD12 MGAT4B PC CTSL LRP5 SPSB1 ZMYND15
